# dre-miR-26b

Organism: Danio rerio
Source: miRecords validated targets

Validated targets (1):
- ctdsp2 (CTD small phosphatase 2): PMID 22215807
